# folic acid metabolic process

Organism: Aspergillus nidulans FGSC A4
Source: Gene Ontology annotations
Aspect: biological process
Evidence codes: IBA biological aspect of ancestor

The chemical reactions and pathways involving folic acid, pteroylglutamic acid. Folic acid is widely distributed as a member of the vitamin B complex and is essential for the synthesis of purine and pyrimidines.

Genes annotated directly (1):
- ANIA_06108 (dihydrofolate reductase): involved in, IBA

Identifier: GO:0046655
Synonyms: folate metabolic process; folate metabolism; folic acid metabolism; vitamin B9 metabolic process; vitamin B9 metabolism; vitamin M metabolic process
Parent terms: is a folic acid-containing compound metabolic process; is a dicarboxylic acid metabolic process
